Compound: PD227725
Species: Homo sapiens
Database: Probes & Drugs

Targets (10):
- KDM4E (lysine demethylase 4E): biochemical pActivity 5.2
- FBXO3 (F-box protein 3): biochemical pActivity 4.6
- FFP: biochemical pActivity 4.3
- ZMPSTE24 (zinc metallopeptidase STE24): biochemical pActivity 5.09
- CYP1A2 (cytochrome P450 family 1 subfamily A member 2): biochemical pActivity 4.75
- CYP3A4 (cytochrome P450 family 3 subfamily A member 4): biochemical pActivity 5.35
- HPGD (15-hydroxyprostaglandin dehydrogenase): biochemical pActivity 4.4
- CYP2C9 (cytochrome P450 family 2 subfamily C member 9): biochemical pActivity 5.6
- ALDH1A1 (aldehyde dehydrogenase 1 family member A1): biochemical pActivity 4.4
- CYP2C19 (cytochrome P450 family 2 subfamily C member 19): biochemical pActivity 6.25
